adenosine metabolic process
Schizosaccharomyces pombe, Gene Ontology annotations

The chemical reactions and pathways involving adenosine, adenine riboside, a ribonucleoside found widely distributed in cells of every type as the free nucleoside and in combination in nucleic acids and various nucleoside coenzymes.

Identifier: GO:0046085
Synonyms: adenosine metabolism
Parent terms: is a purine ribonucleoside metabolic process
Child terms with annotated genes: adenosine catabolic process (1); adenosine biosynthetic process (2)
Aspect: biological process
Evidence codes: ISO sequence orthology

Genes annotated directly (1):
- SPOM_SPAC17G6.03 (phosphoprotein phosphatase): involved in, ISO

Further genes annotated to more specific terms (3):
- ado1 (adenosine kinase)
- ade2 (adenylosuccinate synthetase Ade2)
- SPOM_SPAC1039.02 (phosphoprotein phosphatase)
